Compound: PD228238
Species: Homo sapiens
Database: Probes & Drugs

Targets (10):
- AGTR1 (angiotensin II receptor type 1): biochemical pActivity 4.95
- ALDH1A1 (aldehyde dehydrogenase 1 family member A1): biochemical pActivity 4.45
- KDM4A (lysine demethylase 4A): biochemical pActivity 4.25
- KDM4C (lysine demethylase 4C): biochemical pActivity 6.1
- LACZ: biochemical pActivity 4.77
- LMNA (lamin A/C): biochemical pActivity 5.65
- MAPT (microtubule associated protein tau): biochemical pActivity 4.85
- MEX-5: biochemical pActivity 4.97
- POLB (DNA polymerase beta): biochemical pActivity 6.5
- RORC (RAR related orphan receptor C): biochemical pActivity 4.85
